# phospholipid transport

Organism: Homo sapiens
Source: Harmonizome dataset GO Biological Process Annotations 2015
Set type: biological process

The directed movement of phospholipids into, out of or within a cell, or between cells, by means of some agent such as a transporter or pore. Phospholipids are any lipids containing phosphoric acid as a mono- or diester. (Gene Ontology, GO_0015914)

Genes (49):
- CETP (cholesteryl ester transfer protein)
- PLA2G10 (phospholipase A2 group X)
- APOC2 (apolipoprotein C2)
- PITPNC1 (phosphatidylinositol transfer protein cytoplasmic 1)
- ATP9A (ATPase phospholipid transporting 9A)
- ATP8A1 (ATPase phospholipid transporting 8A1)
- SCARB1 (scavenger receptor class B member 1)
- ATP11B (ATPase phospholipid transporting 11B (putative))
- PCTP (phosphatidylcholine transfer protein)
- NPC2 (NPC intracellular cholesterol transporter 2)
- ABCG1 (ATP binding cassette subfamily G member 1)
- APOA2 (apolipoprotein A2)
- ATP10A (ATPase phospholipid transporting 10A (putative))
- ATP8B2 (ATPase phospholipid transporting 8B2)
- CDC50A (cell division cycle 50 P4-ATPase accessory subunit A)
- TRIAP1 (TP53 regulated inhibitor of apoptosis 1)
- ABCA13 (ATP binding cassette subfamily A member 13)
- ABCA1 (ATP binding cassette subfamily A member 1)
- LDLR (low density lipoprotein receptor)
- P2RX7 (purinergic receptor P2X 7)
- PITPNM3 (PITPNM family member 3)
- ATP11A (ATPase phospholipid transporting 11A)
- PRELID3B (PRELI domain containing 3B)
- PRELID2 (PRELI domain containing 2)
- ATP8A2 (ATPase phospholipid transporting 8A2)
- ATP10B (ATPase phospholipid transporting 10B (putative))
- PITPNA (phosphatidylinositol transfer protein alpha)
- APOE (apolipoprotein E)
- APOA5 (apolipoprotein A5)
- ATP10D (ATPase phospholipid transporting 10D (putative))
- ABCG8 (ATP binding cassette subfamily G member 8)
- KCNN4 (potassium calcium-activated channel subfamily N member 4)
- APOC1 (apolipoprotein C1)
- PRELID3A (PRELI domain containing 3A)
- PITPNB (phosphatidylinositol transfer protein beta)
- ATP11C (ATPase phospholipid transporting 11C (ATP11C blood group))
- PRELID1 (PRELI domain containing 1)
- APOC3 (apolipoprotein C3)
- ATP8B3 (ATPase phospholipid transporting 8B3)
- ABCA4 (ATP binding cassette subfamily A member 4)
- APOA1 (apolipoprotein A1)
- ABCA12 (ATP binding cassette subfamily A member 12)
- ABCA7 (ATP binding cassette subfamily A member 7)
- ATP9B (ATPase phospholipid transporting 9B)
- MFSD2A (MFSD2 lysolipid transporter A, lysophospholipid)
- ATP8B1 (ATPase phospholipid transporting 8B1)
- ATP8B4 (ATPase phospholipid transporting 8B4 (putative))
- PITPNM1 (phosphatidylinositol transfer protein membrane associated 1)
- CPTP (ceramide-1-phosphate transfer protein)

Link: http://amigo.geneontology.org/amigo/term/GO:0015914
